Organism: Homo sapiens
Source: ChEA3 tissue library, other lower GI
Content: genes co-expressed with the factor in samples of this tissue

Co-expressed genes (300):
NFIA, BARD1, IKZF2, DLG2, MPPED2, ANK3, ATAD2, PPP4R2, SMAD9, SORBS2, PCDH7, POC1B, DUTP2, NEBL, RAD54B, FSBP, CMYA5, CEP70, STRBP, TTC21B, ZNF652, PLCB1, SLAIN1, RANBP17, TMTC3,
ENAH, NEK1, LIFR, ST3GAL6, AK4, USP9X, FAM169A, KLHL31, PPP1R9A, BTAF1, REPS2, GRHL2, HNRNPR, BAG5, PIKFYVE, MPHOSPH9, MAN1A2, STOX2, ZFP14, ABCA12, NAALADL2, TAS2R19, PPFIBP1, COL25A1, RP11-536C10.3,
MAB21L3, THUMPD1, HOOK1, AMD1, RPL17P19, BCKDHB, MARK1, HS6ST3, HIBCH, CTNNA2, FRAS1, PDZD8, RP11-479F13.1, PHIP, CEP57L1, PRKAA2, TOGARAM1, EBLN2, ZNF737, SNX30, FSD1L, CEP78, ZNF772, CTD-3018O17.6, RP11-673D15.7,
PTBP2, PTPN4, FAM111B, SH3YL1, STEAP4, ARHGAP19, EHF, GK5, LRRTM3, CEP97, USP53, FAM185BP, MFSD6, KIF20B, L3MBTL4, ZMYM2, OR11A1, AC006116.13, KCNMB2, FAM13C, ZNF776, SLF2, MAP2K6, RABGAP1L, SMC2,
GGTA1P, STK39, SP4, ZNF93, FGD4, RP11-501C14.7, ZNF714, DBT, ZNF626, WNK3, TRIM2, ZGRF1, VPS8, ZBTB37, CDC14A, ASPM, TMTC2, EML5, TAS2R31, MIS18BP1, ZNF518B, ZNF121, MIOS, DENND2C, GFM2,
SUDS3, HFM1, DZIP3, LRRC1, RO60, TXNDC16, ETFRF1, PCM1, SQLE, PKHD1L1, DNAH11, ANAPC4, DDIAS, MPZL2, ZNF264, ZC3H11D, ZNF551, RP11-673D15.8, PRKX, CEP350, DNA2, HACE1, NT5DC3, REPS1, PLCH1,
GRHL1, PTPRG, LONRF3, SCAPER, GSAP, SLC4A7, KNL1, CENPI, SULT1C5P, ZNF253, EIF4E, CDC5L, KIAA0232, BNIP3L, TMCC1, IGSF11, PPIP5K2, PCLO, RP3-425C14.6, FNBP1L, CEP192, RIF1, RTTN, CLASP2, KRR1P1,
ZFP30, BRCA2, TAS2R64P, TFCP2L1, ALG10B, GALNT4, PGBD2, ZNF451, SLITRK6, VEPH1, ADGRL3, RP11-342L8.2, RP11-47I22.4, SPICE1, NEMP2, BRWD1, KLHL15, XPR1, THOC1, ITGB8, CDC25A, SLITRK2, TIGD2, ALCAM, SNRPGP4,
STXBP6, ZNF638, KCNV1, MSH2, USP37, ERI2, AF196972.3, KIF18A, ZNF611, CNTNAP2, ZNF440, ZNF525, BMPR1B, FBXO28, C9orf72, SLC25A40, ZNF572, XPO1, LMBR1, SUSD4, NRK, GAS2, SCAF11, HECTD2, OPRK1,
MALT1, CADM2, FREM2, TLCD4, RP11-797J4.1, GPBP1, GDAP1, ZNF43, AC104651.3, RP1-106C24.1, PUS7L, DCP2, TRIM33, TMEM170B, TMPO, REST, RBL1, PLA2G4A, TLL1, ADAM22, RUFY2, OGN, KIAA0586, SMAD4, RARB,
B3GAT1, TRIM13, TASOR, BRIP1, SAMD13, RP11-313J2.1, AGO3, ZNF644, CARF, SECISBP2L, RFC5P1, MTARC1, XRCC2, CFAP44, PIGN, CCDC171, CNTN5, N4BP2, ZNF268, ACVR2B, CNST, DNAH8, KLHL14, PPM1L, TECTB,
CENPE, DNM3, UBE2D2, KNTC1, LCA5, KHDRBS3, ACSL3, NSD3, LRRN3, SLC15A2, DNAH6, GSTCD, TAS2R15P, METAP1, NFXL1, CSMD1, ZNF678, KBTBD3, BMPR1A, HOOK3, RPL7L1P10, SYDE2, PIBF1, SLF1, NPR3

Transcription factor: NFIB (nuclear factor I B)
